# Cebpe (CCAAT/enhancer binding protein epsilon)

Organism: Mus musculus
Source: TransmiR v3, ChIP-seq

Level 1: binding at a predicted promoter (169):
mmu-mir-101c, mmu-mir-10a, mmu-mir-1191a, mmu-mir-1192, mmu-mir-12180, mmu-mir-12184, mmu-mir-12185, mmu-mir-12191, mmu-mir-12192, mmu-mir-12193, mmu-mir-12196, mmu-mir-12197, mmu-mir-12201, mmu-mir-12202, mmu-mir-1231, mmu-mir-125b-2, mmu-mir-1291, mmu-mir-133a-1, mmu-mir-135a-1, mmu-mir-138-2, mmu-mir-140, mmu-mir-142a, mmu-mir-142b, mmu-mir-146b, mmu-mir-153,
mmu-mir-1668, mmu-mir-1843a, mmu-mir-1893, mmu-mir-1894, mmu-mir-1901, mmu-mir-1902, mmu-mir-192, mmu-mir-1927, mmu-mir-1931, mmu-mir-1932, mmu-mir-1933, mmu-mir-194-2, mmu-mir-1941, mmu-mir-1942, mmu-mir-1946b, mmu-mir-1948, mmu-mir-1955, mmu-mir-1956, mmu-mir-1970b, mmu-mir-1970c, mmu-mir-1a-2, mmu-mir-207, mmu-mir-219a-1, mmu-mir-23a, mmu-mir-23b,
mmu-mir-24-1, mmu-mir-24-2, mmu-mir-26a-2, mmu-mir-27a, mmu-mir-27b, mmu-mir-2861, mmu-mir-28a, mmu-mir-290b, mmu-mir-292b, mmu-mir-3074-2, mmu-mir-3079, mmu-mir-3080, mmu-mir-3084-2, mmu-mir-30c-1, mmu-mir-30e, mmu-mir-3108, mmu-mir-326, mmu-mir-338, mmu-mir-340, mmu-mir-345, mmu-mir-3473b, mmu-mir-3473c, mmu-mir-3473e, mmu-mir-350, mmu-mir-3960,
mmu-mir-423, mmu-mir-484, mmu-mir-497b, mmu-mir-5101, mmu-mir-5106, mmu-mir-511, mmu-mir-5113, mmu-mir-5123, mmu-mir-5124a, mmu-mir-5129, mmu-mir-5130, mmu-mir-5134, mmu-mir-5135, mmu-mir-5136, mmu-mir-546, mmu-mir-5623, mmu-mir-5627, mmu-mir-6236, mmu-mir-6366, mmu-mir-6367, mmu-mir-6386, mmu-mir-6391, mmu-mir-6397, mmu-mir-6538, mmu-mir-6546,
mmu-mir-687, mmu-mir-6901, mmu-mir-6914, mmu-mir-6915, mmu-mir-6924, mmu-mir-6926, mmu-mir-6929, mmu-mir-6931, mmu-mir-6933, mmu-mir-6935, mmu-mir-6936, mmu-mir-6939, mmu-mir-6947, mmu-mir-6948, mmu-mir-695, mmu-mir-6957, mmu-mir-6961, mmu-mir-6965, mmu-mir-697, mmu-mir-6973a, mmu-mir-6974, mmu-mir-6980, mmu-mir-6981, mmu-mir-6989, mmu-mir-6999,
mmu-mir-7001, mmu-mir-7008, mmu-mir-7016, mmu-mir-702, mmu-mir-7026, mmu-mir-7027, mmu-mir-7031, mmu-mir-7040, mmu-mir-7043, mmu-mir-7047, mmu-mir-705, mmu-mir-7059, mmu-mir-707, mmu-mir-7079, mmu-mir-7084, mmu-mir-7086, mmu-mir-7087, mmu-mir-7094-1, mmu-mir-7115, mmu-mir-721, mmu-mir-7212, mmu-mir-7216, mmu-mir-7227, mmu-mir-7237, mmu-mir-7578,
mmu-mir-760, mmu-mir-7655, mmu-mir-7661, mmu-mir-7671, mmu-mir-7677, mmu-mir-7687, mmu-mir-804, mmu-mir-8091, mmu-mir-8095, mmu-mir-8096, mmu-mir-8097, mmu-mir-8099-1, mmu-mir-8100, mmu-mir-8104, mmu-mir-8106, mmu-mir-8109, mmu-mir-8113, mmu-mir-8120, mmu-mir-9769

Level 2: binding at a promoter supported by high-throughput data (182):
mmu-mir-7042, mmu-mir-3077, mmu-mir-6954, mmu-mir-1963, mmu-mir-128-1, mmu-mir-3075, mmu-mir-7119, mmu-let-7i, mmu-mir-7060, mmu-mir-8108, mmu-mir-130b, mmu-mir-1190, mmu-mir-6971, mmu-mir-29a, mmu-mir-7067, mmu-mir-7061, mmu-mir-6987, mmu-mir-719, mmu-mir-532, mmu-mir-7020, mmu-mir-7678, mmu-mir-7075, mmu-mir-6942, mmu-mir-491, mmu-mir-6984,
mmu-mir-6910, mmu-mir-6913, mmu-mir-1950, mmu-mir-7646, mmu-mir-7063, mmu-mir-1938, mmu-mir-139, mmu-mir-25, mmu-mir-8094, mmu-mir-3091, mmu-mir-6956, mmu-mir-6930, mmu-mir-7078, mmu-mir-6966, mmu-mir-103-2, mmu-mir-29b-1, mmu-mir-93, mmu-mir-7002, mmu-mir-6418, mmu-mir-7235, mmu-mir-7069, mmu-mir-3057, mmu-mir-21a, mmu-mir-6967-1, mmu-mir-3094,
mmu-mir-7049, mmu-mir-7092, mmu-mir-6975, mmu-mir-6374, mmu-mir-7674, mmu-mir-33, mmu-mir-6897, mmu-mir-6976, mmu-mir-7048, mmu-mir-223, mmu-mir-362, mmu-mir-3092, mmu-mir-1962, mmu-mir-425, mmu-mir-5131, mmu-mir-6970, mmu-mir-6928, mmu-mir-191, mmu-mir-7682, mmu-mir-6541, mmu-mir-7054, mmu-mir-6978, mmu-mir-501, mmu-mir-1964, mmu-mir-6943,
mmu-mir-6907, mmu-mir-7669, mmu-mir-7034, mmu-mir-8093, mmu-mir-686, mmu-mir-7085, mmu-mir-7003, mmu-mir-7648, mmu-mir-6946, mmu-mir-7051, mmu-mir-7672, mmu-mir-6952, mmu-mir-15a, mmu-mir-7062, mmu-mir-7219, mmu-mir-1982, mmu-mir-7082, mmu-mir-15b, mmu-mir-301b, mmu-mir-7046, mmu-mir-500, mmu-mir-7676-2, mmu-mir-5125, mmu-mir-3473f, mmu-mir-7077,
mmu-mir-1981, mmu-mir-6994, mmu-mir-26b, mmu-mir-5622, mmu-mir-3082, mmu-mir-5133, mmu-mir-6911, mmu-mir-3473d, mmu-mir-7670, mmu-mir-1306, mmu-mir-6986, mmu-mir-6963, mmu-mir-6958, mmu-mir-1949, mmu-mir-1892, mmu-mir-6953, mmu-mir-6903, mmu-mir-6922, mmu-mir-7676-1, mmu-mir-1951, mmu-mir-6916, mmu-mir-7647, mmu-mir-7011, mmu-mir-3618, mmu-mir-6951,
mmu-mir-7064, mmu-mir-7081, mmu-mir-16-1, mmu-mir-8103, mmu-mir-761, mmu-mir-5103, mmu-mir-693, mmu-mir-6371, mmu-mir-6921, mmu-mir-6990, mmu-mir-3474, mmu-mir-7052, mmu-mir-1839, mmu-mir-30d, mmu-mir-6983, mmu-mir-7057, mmu-mir-3101, mmu-mir-709, mmu-mir-6353, mmu-mir-3064, mmu-mir-7032, mmu-mir-16-2, mmu-mir-706, mmu-mir-8090, mmu-mir-7024,
mmu-mir-8101, mmu-mir-22, mmu-mir-330, mmu-mir-219b, mmu-mir-6967-2, mmu-mir-7073, mmu-mir-8098, mmu-mir-1843b, mmu-mir-7675, mmu-mir-1198, mmu-mir-106b, mmu-mir-1960, mmu-mir-7021, mmu-mir-3062, mmu-mir-188, mmu-mir-7652, mmu-mir-5116, mmu-mir-7089, mmu-mir-3084-1, mmu-mir-1b, mmu-mir-6345, mmu-mir-7006, mmu-mir-6938, mmu-mir-6902, mmu-mir-6959,
mmu-mir-7068, mmu-mir-324, mmu-mir-7053, mmu-mir-877, mmu-mir-744, mmu-mir-7036b, mmu-mir-698
